Organism: Homo sapiens
Source: Harmonizome dataset PFOCR Pathway Figure Associations 2024
Set type: pathway
Association: protein-pathway associations extracted from figures in published literature
Measurement: association by literature curation

Genes (14):
TLR3 TBK1 TLR9 TLR2 IRAK1 TLR6 TLR8 IRF3 TLR7 TRAF6 TLR5 MYD88 TLR4 IRF7

Gene set: PMC2744356__F1
Toll-like receptors in skin infectious and inflammatory diseases (Pathway Figure Optical Character Recognition, )
Study: PMC2744356
Link: https://pfocr.wikipathways.org/figures/PMC2744356__F1.html
